Organism: Homo sapiens
Source: Harmonizome dataset GeneSigDB Published Gene Signatures
Set type: PubMedID
Association: gene-PubMedID associations by PubMedID of publication reporting gene signature
Measurement: association by data aggregation

Genes (34):
- LCK (LCK proto-oncogene, Src family tyrosine kinase)
- GNAI1 (G protein subunit alpha i1)
- NFATC1 (nuclear factor of activated T cells 1)
- MAP2K4 (mitogen-activated protein kinase kinase 4)
- CXCR3 (C-X-C motif chemokine receptor 3)
- GNGT1 (G protein subunit gamma transducin 1)
- JUN (Jun proto-oncogene, AP-1 transcription factor subunit)
- JAK2 (Janus kinase 2)
- HLA-DRB1 (major histocompatibility complex, class II, DR beta 1)
- CD2 (CD2 molecule)
- PTPN7 (protein tyrosine phosphatase non-receptor type 7)
- SHC1 (SHC adaptor protein 1)
- CAMK2G (calcium/calmodulin dependent protein kinase II gamma)
- ITGB2 (integrin subunit beta 2)
- ZAP70 (zeta chain of T cell receptor associated protein kinase 70)
- LAT (linker for activation of T cells)
- GRB2 (growth factor receptor bound protein 2)
- CCR5 (C-C motif chemokine receptor 5)
- CD28 (CD28 molecule)
- PTPRC (protein tyrosine phosphatase receptor type C)
- MAPK1 (mitogen-activated protein kinase 1)
- CD3G (CD3 gamma subunit of T-cell receptor complex)
- IL12RB2 (interleukin 12 receptor subunit beta 2)
- NFKBIA (NFKB inhibitor alpha)
- THY1 (Thy-1 cell surface antigen)
- MAPT (microtubule associated protein tau)
- ICAM1 (intercellular adhesion molecule 1)
- FOS (Fos proto-oncogene, AP-1 transcription factor subunit)
- CD3D (CD3 delta subunit of T-cell receptor complex)
- FYN (FYN proto-oncogene, Src family tyrosine kinase)
- VAV1 (vav guanine nucleotide exchange factor 1)
- STAT5A (signal transducer and activator of transcription 5A)
- PIK3CB (phosphatidylinositol-4,5-bisphosphate 3-kinase catalytic subunit beta)
- AGT (angiotensinogen)

Set: 18794102-TableS2
Study: PMID:18794102
Link: http://genesigdb.org/genesigdb/signaturedetail.jsp?signatureId=18794102-TableS2
